ray 2
Caenorhabditis elegans, Alliance of Genome Resources curated wild-type expression

male sensory organ, second from most anterior.

Identifier: WBbt:0006945
Parent terms: is a ray
Child terms with annotated genes: ray 2 left (41); ray 2 right (41)

Genes expressed here (1):
- lgc-35 (Gamma-aminobutyric acid receptor subunit beta): (Nematoda Life Stage, in situ reporter) PMID:25673867

Further genes annotated to more specific terms (41):
arl-13, arl-6, atp-2, bbs-1, bbs-2, bbs-5, bbs-8, ceh-13, che-13, che-2, cho-1, crim-1, cwp-5, dmd-3, eat-20, eat-4, flp-6, gly-2, ida-1, ins-2, klp-6, ldb-1, lov-1, mab-20, mab-21,
mab-23, mab-3, mab-7, mec-6, nphp-1, nphp-4, osm-12, osm-5, osm-9, pkd-2, ram-5, sin-3, sop-3, stam-1, unc-130, unc-17
